Organism: Homo sapiens
Source: miEAA, GO Annotations indirect mature

microRNAs (12):
hsa-miR-224-5p hsa-miR-153-5p hsa-miR-205-5p hsa-miR-4446-5p hsa-miR-579-3p hsa-miR-5696 hsa-miR-3124-3p hsa-miR-5006-3p hsa-miR-4755-5p hsa-miR-10a-5p hsa-miR-1250-3p hsa-miR-664b-3p

microRNA set: magnesium:sodium antiporter activity (GO:0061768)
